Organism: Homo sapiens
Source: Enrichr library Rummagene signatures
Set type: gene sets mined from supplementary tables of open-access papers
Resource: https://rummagene.com/

Labelled up (852):
AACS, ABAT, ABCA12, ABCA3, ABCC8, ABLIM2, ABR, ACAA2, ACSL4, ACTL6B, ACYP1, ADAM22, ADAM23, ADAMTS14, ADAMTS18, ADCY5, ADCYAP1, ADD2, ADGRL3, ADRA2A, AGPS, AGT, AGTPBP1, AHI1, AK1,
ALKAL1, AMH, AMIGO2, AMOTL1, AMPH, ANK2, ANKFN1, ANKRD10, ANKS1B, ANO8, ANP32E, AP3B2, APBB2, APLP1, ARHGAP25, ARHGAP33, ARHGEF2, ARHGEF40, ARHGEF7, ARL6IP6, ASCL1, ASPHD1, ASPM, ASRGL1, ASXL3,
ATL1, ATP1B1, ATP2A3, ATP2B4, ATP8A2, B3GAT1, BAALC, BACE1, BAMBI, BAZ2B, BCL11A, BCL2, BEND5, BEND7, BEST3, BEX1, BEX2, BEX4, BMP8A, BMP8B, BSN, BSPRY, BTG3, C1QL1, C2CD4B,
C2CD4C, CA10, CA11, CA8, CABP7, CACNA2D1, CACNA2D2, CACNA2D3, CADPS, CADPS2, CALB2, CAMK1D, CAMK2B, CAMTA1, CAND2, CASP8AP2, CBFA2T2, CBLN2, CBX5, CCDC150, CCDC82, CCDC88A, CCNE2, CCNJ, CD55,
CDC25B, CDC42BPA, CDC7, CDCA8, CDH2, CDH24, CDKAL1, CDKN1A, CDKN1C, CDKN2A, CDKN2C, CDKN2D, CEACAM1, CEACAM21, CEACAM5, CEACAM6, CEACAM7, CECR2, CEL, CELF3, CELF4, CELSR3, CENPF, CENPV, CENPW,
CEP162, CERKL, CFAP61, CHD7, CHFR, CHGA, CHGB, CHN1, CHRNA3, CHRNA9, CHRNB2, CHST1, CIART, CIT, CITED2, CKM, CKS1B, CLGN, CLIC6, CLSTN2, CNKSR3, CNPY4, CNR1, CNRIP1, CNTN4,
COL22A1, COQ10A, CORO2B, COTL1, CPE, CPLX2, CRABP1, CRACD, CRMP1, CRTAC1, CRYBA2, CSRP2, CTHRC1, CTNNA2, CTSK, CXCR4, CXXC4, CYP4B1, DACH1, DBH, DBNDD2, DCLK1, DCLK2, DCX, DDC,
DEPP1, DISP2, DLGAP1, DLL1, DLL3, DLL4, DLX5, DLX6, DNAI4, DNAJC1, DNAJC12, DNAJC6, DNALI1, DNER, DNM1, DOCK3, DOK6, DONSON, DPY19L2, DPY19L2P1, DPY19L2P2, DPYSL2, DPYSL3, DPYSL5, DRC8,
DRD2, DSCAML1, DTNA, DUSP10, DUSP26, DUSP4, DUSP6, DUSP8, DYNLT1, DYNLT2B, ECHDC1, EEIG2, EFR3B, EID2B, ELAVL2, ELAVL3, ELAVL4, ELF4, ELOVL4, ENAH, ENO2, ENO3, ENPP4, ENY2, EPHB1,
EPM2A, EPOR, ERC2, ERICH3, ERICH5, ERO1B, ESPL1, ESPN, ETV5, EYA1, FAM13A, FAM167A, FAM171B, FAM184A, FAR2, FARP1, FBXL16, FBXO5, FCGBP, FGF18, FGF9, FGFR2, FHOD3, FIG4, FLRT1,
FMN2, FMO5, FOXA2, FOXJ1, FOXP2, FRAS1, FRMD3, FRMD5, FRY, FRZB, FSD1L, FYN, GAB2, GAB4, GABRB3, GAD1, GADD45G, GAS6, GCHFR, GCNT3, GDAP1, GFI1, GGT7, GKAP1, GLDN,
GLIS3, GLRB, GLS2, GLT8D2, GNA14, GNAO1, GNAQ, GNAZ, GNB4, GNG2, GNG4, GPC3, GPC5, GPC6, GPM6B, GPR137C, GPR158, GPRC5B, GPRIN1, GPSM2, GRAMD2A, GREB1, GRIK1, GRIK2, GRIK3,
GRIN2C, GRM8, GSTT2, GSTT2B, H1-10, H2AZ2, H3-3A, H3-5, HCN3, HDAC2, HEPACAM2, HES6, HEY1, HEY2, HMGB3, HMGN2, HMGN3, HNRNPA3, HOXA5, HOXA9, HOXB2, HOXB5, HOXB6, HOXB8, HOXC9,
HOXD1, HOXD10, HOXD11, HOXD13, HOXD8, HPSE, HRH3, HRK, HS3ST1, HS6ST1, HTR2B, HTR3A, ICA1L, ID2, ID4, IGFBP2, IGFBP5, IGFBPL1, IGSF21, IL17RB, INA, ING1, INHBE, INSM1, INSM2,
IP6K3, IQCN, IRAK1BP1, ISL1, ISLR2, ITGA9, IVNS1ABP, JAKMIP1, JAKMIP2, JAM3, JSRP1, KATNAL1, KCNB2, KCNC1, KCNH2, KCNH3, KCNH6, KCNH8, KCNIP3, KCNJ6, KCNK10, KCNK12, KCNK3, KCNK9, KCNMB2,
KCNS3, KCTD16, KHDRBS3, KIF19, KIF1A, KIF26A, KIRREL2, KIT, KITLG, KLF11, KLF12, KLHL14, KLHL2, KSR2, L1CAM, LAPTM4B, LCA5, LFNG, LGI2, LGR4, LGR5, LIFR, LIMCH1, LMNB1, LMO3,
LMO4, LONRF2, LPCAT1, LPGAT1, LPIN1, LPL, LRATD1, LRATD2, LRP2, LRP4, LRRC10B, LRRC34, LRRCC1, LRRN2, LRRN3, LRTM2, LSAMP, LYPD1, LZTS1, MAF, MAGI2, MAL, MANEAL, MAP1B, MAP2,
MAP6, MAPK4, MAPK8IP1, MAPRE2, MARCKS, MARK1, MBD3, MBIP, MBNL3, MCAM, MCF2L, MCOLN3, MDK, MEIS1, MERTK, MET, MEX3B, MGAT5B, MICAL1, MIER1, MLF1, MMP16, MPP1, MRAP2, MRPS21,
MSANTD3-TMEFF1, MTMR11, MTSS1, MTURN, MUC1, MUC16, MYBL1, MYL6B, MYRIP, MYT1, N4BP2L1, NAB1, NALF1, NAV1, NAV2, NBEA, NCAM1, NCOA7, NDST4, NEB, NEK2, NELL1, NELL2, NEO1, NEURL1,
NEURL1B, NEUROD4, NEUROG2, NEXMIF, NFASC, NFIA, NFIB, NHS, NINL, NKAIN2, NKX2-1, NLGN1, NMNAT2, NOD1, NOL4, NOS1AP, NOVA1, NPC1L1, NPHS1, NPM2, NPPA, NPPC, NPTX1, NPTXR, NR0B2,
NRAS, NRCAM, NRM, NRSN1, NRXN1, NRXN3, NSD2, NUAK1, NUAK2, NUDT3, NUF2, ODAD3, OGDHL, OLFM1, ONECUT2, OPRK1, OSBPL3, OSBPL6, OTULINL, OVOL2, P4HTM, PAFAH1B3, PAM, PARP1, PAX9,
PBX3, PCBP3, PCDH20, PCDH7, PCDH8, PCDH9, PCLO, PCM1, PCP4, PCSK1N, PCYT1B, PDE4DIP, PDE5A, PDK4, PDLIM1, PDZRN4, PEG10, PELI2, PER3, PEX5L, PGAP1, PGBD5, PGM2L1, PHACTR3, PHF21B,
PHLDB2, PHYHD1, PHYHIPL, PID1, PIP5K1B, PITPNC1, PITPNM2, PKIA, PKIB, PLA2G12B, PLCL2, PLD5, PLEKHA6, PLEKHG4, PLEKHH2, PLLP, PLP2, PLPP2, PLS1, PLXNA2, PLXND1, PMAIP1, PNMA1, PNMA2, POLR3GL,
POPDC1, POPDC3, POU3F2, PPM1D, PPM1E, PPM1L, PPP1R1C, PRAF2, PRB1, PRB2, PRB3, PRB4, PRELID3A, PRH1, PRH2, PRKAB1, PRMT8, PROM1, PROX1, PRPH, PRSS16, PSG1, PSG3, PSG4, PSG6,
PSG7, PSG8, PSG9, PSIP1, PTCHD1, PTPRH, PTPRN2, RAB3IP, RAD21, RADX, RALGPS1, RALYL, RAPGEF5, RAPH1, RASD1, RASEF, RASL11B, RASSF5, RASSF6, RBM38, RBP2, RCAN1, REEP2, RET, REV3L,
RFX2, RGS16, RGS17, RHBDL3, RHEBL1, RHOBTB3, RHOJ, RIMBP2, RIMKLA, RIMS2, RIPPLY2, RNF182, RNF183, RNFT2, ROBO1, RPRM, RTBDN, RTL5, RTN2, RUFY3, RUNDC3A, RUNX1T1, SALL2, SAMD12, SATB1,
SCAMP5, SCG2, SCG3, SCG5, SCGB2A1, SCGB2A2, SCGN, SCN3A, SCN8A, SCN9A, SCNN1A, SCPEP1, SCRN1, SDK1, SEC11C, SELENOW, SEMA6D, SERGEF, SESTD1, SETBP1, SEZ6, SEZ6L, SEZ6L2, SGCB, SGCE,
SGIP1, SH3GL2, SHC2, SHISAL1, SIPA1L2, SIX1, SIX2, SLC16A14, SLC17A6, SLC1A4, SLC24A3, SLC26A7, SLC26A9, SLC35D3, SLC35F1, SLC36A4, SLC38A1, SLC45A4, SLC4A11, SLC4A8, SLC60A1, SLC6A20, SLCO3A1, SLCO5A1, SLIT2,
SLITRK6, SMAD9, SMOC1, SMPD3, SMPDL3A, SMYD3, SNAP25, SNCA, SNCAIP, SNTG2, SNX30, SOBP, SOX11, SOX2, SOX4, SOX5, SOX6, SPAG11A, SPAG11B, SPARC, SPARCL1, SPIRE2, SPTB, SPX, SRGAP2,
SRRM3, SRRM4, SSX2IP, ST18, ST6GAL2, ST6GALNAC4, STARD9, STEAP3, STING1, STK32A, STK33, STMN1, STMN3, STOX1, STX1A, STXBP1, STXBP5L, SULF1, SUSD4, SV2A, SV2B, SVBP, SVOP, SYK, SYN1,
SYNGR4, SYP, SYT1, SYT11, SYT13, SYT4, SYTL3, TAGLN3, TAPT1, TBC1D1, TCERG1L, TEAD1, TENT5A, TET1, TFAP2B, TFCP2L1, TFF3, TLCD3B, TLE2, TLE4, TLE5, TLE6, TMEFF1, TMEM100, TMEM108,
TMEM116, TMEM145, TMEM150C, TMEM163, TMEM169, TMEM179, TMEM181, TMEM198, TMEM61, TMTC1, TNFRSF11B, TNS1, TOX, TOX3, TP53BP2, TPPP, TPPP3, TRIB2, TRIM67, TRIM9, TRPC1, TSHZ2, TSPAN11, TSPAN12, TSPAN7,
TTC39B, TUBA1A, TUBB2B, TUBB3, TULP4, TYMS, UBE2C, UBE2QL1, UBE2S, UBE2T, UCHL1, UCP3, UGT8, UHRF1, UNC13A, UNC5A, UNC80, USP1, VASH1, VAT1L, VEZF1, VGF, VIL1, VIT, VWA5A,
WASF1, WDR17, WFDC2, WNT11, XYLT1, ZDHHC13, ZDHHC15, ZDHHC2, ZDHHC22, ZFP37, ZIC2, ZIC5, ZMAT4, ZMYND10, ZNF250, ZNF267, ZNF382, ZNF486, ZNF506, ZNF679, ZNF711, ZNF722, ZNF735, ZNF836, ZNF841,
ZP1, ZSWIM5

Gene set: PMC9414743-NIHMS1797327-supplement-2.xlsx-DEGs-Cluster3 VS Cluster2 UP
Study: PMC9414743
